Lordosis
Homo sapiens, Enrichr library DisGeNET

Set type: genes associated with a disease
Resource: https://www.disgenet.org

Genes (79):
- DUX4 (double homeobox 4)
- GNPTG (N-acetylglucosamine-1-phosphate transferase subunit gamma)
- PCYT1A (phosphate cytidylyltransferase 1A, choline)
- FGFR2 (fibroblast growth factor receptor 2)
- COLQ (collagen like tail subunit of asymmetric acetylcholinesterase)
- SMCHD1 (structural maintenance of chromosomes flexible hinge domain containing 1)
- KIF1A (kinesin family member 1A)
- MMP13 (matrix metallopeptidase 13)
- BAZ1B (bromodomain adjacent to zinc finger domain 1B)
- FGFR3 (fibroblast growth factor receptor 3)
- FKRP (fukutin related protein)
- SCN9A (sodium voltage-gated channel alpha subunit 9)
- MASP1 (MBL associated serine protease 1)
- NPR2 (natriuretic peptide receptor 2)
- BIN1 (bridging integrator 1)
- KY (kyphoscoliosis peptidase)
- FKTN (fukutin)
- COL2A1 (collagen type II alpha 1 chain)
- OBSL1 (obscurin like cytoskeletal adaptor 1)
- TWIST1 (twist family bHLH transcription factor 1)
- TRAPPC11 (trafficking protein particle complex subunit 11)
- PPM1D (protein phosphatase, Mg2+/Mn2+ dependent 1D)
- L1CAM (L1 cell adhesion molecule)
- SELENON (selenoprotein N)
- FN1 (fibronectin 1)
- IHH (Indian hedgehog signaling molecule)
- CAVIN1 (caveolae associated protein 1)
- DYM (dymeclin)
- EIF2AK3 (eukaryotic translation initiation factor 2 alpha kinase 3)
- HNRNPA2B1 (heterogeneous nuclear ribonucleoprotein A2/B1)
- CUL7 (cullin 7)
- RETREG1 (reticulophagy regulator 1)
- SGCG (sarcoglycan gamma)
- ACP5 (acid phosphatase 5, tartrate resistant)
- NEB (nebulin)
- HNRNPH2 (heterogeneous nuclear ribonucleoprotein H2)
- POMT2 (protein O-mannosyltransferase 2)
- GTF2I (general transcription factor IIi)
- LIMK1 (LIM domain kinase 1)
- FRG1 (FSHD region gene 1)
- PLEKHG5 (pleckstrin homology and RhoGEF domain containing G5)
- RAB3GAP2 (RAB3 GTPase activating non-catalytic protein subunit 2)
- RMRP (RNA component of mitochondrial RNA processing endoribonuclease)
- DMD (dystrophin)
- INPP5K (inositol polyphosphate-5-phosphatase K)
- ELN (elastin)
- TRPS1 (transcriptional repressor GATA binding 1)
- FLNB (filamin B)
- WNK1 (WNK lysine deficient protein kinase 1)
- COLEC11 (collectin subfamily member 11)
- SETD5 (SET domain containing 5)
- TFAP2A (transcription factor AP-2 alpha)
- SMARCAL1 (SNF2 related chromatin remodeling annealing helicase 1)
- CANT1 (calcium activated nucleotidase 1)
- GTF2IRD1 (GTF2I repeat domain containing 1)
- TBL2 (transducin beta like 2)
- LMNA (lamin A/C)
- NSDHL (NAD(P) dependent 3-beta-hydroxysteroid dehydrogenase NSDHL)
- COL11A2 (collagen type XI alpha 2 chain)
- HSPG2 (heparan sulfate proteoglycan 2)
- CCDC8 (coiled-coil domain containing 8 subunit of 3M complex)
- VCP (valosin containing protein)
- POMGNT1 (protein O-linked mannose N-acetylglucosaminyltransferase 1 (beta 1,2-))
- RFC2 (replication factor C subunit 2)
- RET (ret proto-oncogene)
- GLB1 (galactosidase beta 1)
- TRPV4 (transient receptor potential cation channel subfamily V member 4)
- RAB3GAP1 (RAB3 GTPase activating protein catalytic subunit 1)
- HERC1 (HECT and RLD domain containing E3 ubiquitin protein ligase family member 1)
- TBX6 (T-box transcription factor 6)
- GALNS (galactosamine (N-acetyl)-6-sulfatase)
- TOR1A (torsin family 1 member A)
- B3GALT6 (beta-1,3-galactosyltransferase 6)
- COMP (cartilage oligomeric matrix protein)
- ACTA1 (actin alpha 1, skeletal muscle)
- HNRNPA1 (heterogeneous nuclear ribonucleoprotein A1)
- CLIP2 (CAP-Gly domain containing linker protein 2)
- COLEC10 (collectin subfamily member 10)
- FHL1 (four and a half LIM domains 1)
